Transcription factor: IAA12 (AT1G04550)
Species: Arabidopsis thaliana
Database: AGRIS AtRegNet

Confirmed direct targets, PMID 25533953 (1):
MYB46
